Organism: Sus scrofa
Source: Gene Ontology annotations
Aspect: biological process
Evidence codes: IBA biological aspect of ancestor; IEA electronic annotation

Genes annotated directly (6):
- ERCC8 (ERCC excision repair 8, CSA ubiquitin ligase complex subunit): involved in, IEA; IBA
- POLR2I (RNA polymerase II subunit I): involved in, IBA
- RBX1 (ring-box 1): involved in, IEA
- USP7 (ubiquitin specific peptidase 7): involved in, IEA
- UVSSA (UV stimulated scaffold protein A): involved in, IBA; IEA
- XAB2 (XPA binding protein 2): involved in, IEA

GO term: transcription-coupled nucleotide-excision repair
The nucleotide-excision repair process that carries out preferential repair of DNA lesions on the actively transcribed strand of the DNA duplex. In addition, the transcription-coupled nucleotide-excision repair pathway is required for the recognition and repair of a small subset of lesions that are not recognized by the global genome nucleotide excision repair pathway.
Identifier: GO:0006283
Synonyms: TC-NER; transcription-coupled NER; transcription-coupled repair
Parent terms: is a nucleotide-excision repair
